Organism: Sus scrofa
Source: Gene Ontology annotations
Aspect: biological process
Evidence codes: IBA biological aspect of ancestor; IEA electronic annotation

Genes annotated directly (3):
- ITGAV (integrin subunit alpha V): involved in, IEA
- GSK3A (glycogen synthase kinase 3 alpha): involved in, IEA
- ERBB3 (erb-b2 receptor tyrosine kinase 3): involved in, IEA

Genes annotated directly: involved in, IBA (6):
BAX BCL2L10 BCL2L2 KDSR BCL2L1 BOK

GO term: extrinsic apoptotic signaling pathway in absence of ligand
The series of molecular signals in which a signal is conveyed from the cell surface to trigger the apoptotic death of a cell. The pathway starts with withdrawal of a ligand from a cell surface receptor, and ends when the execution phase of apoptosis is triggered.
Identifier: GO:0097192
Synonyms: extrinsic apoptotic signalling pathway in absence of ligand
Parent terms: is a signal transduction in absence of ligand; is a extrinsic apoptotic signaling pathway
